Organism: Mus musculus
Source: CellMarker 2.0
Tissue: Undefined
Condition: normal

Marker genes (2):
- Pdx1 (pancreatic and duodenal homeobox 1): experiment (PMID 30996131)
- V-Maf: experiment (PMID 30996131)

Cell type: Mature β cell, Undefined
Papers: Human duct cells contribute to β cell compensation in insulin resistance. JCI insight 2019 (PMID 30996131)
